# negative regulation of leukocyte activation

Organism: Homo sapiens
Source: Harmonizome dataset GO Biological Process Annotations 2025
Set type: biological process
Association: gene-biological process associations from curated gene annotations
Measurement: association by literature curation

Any process that stops, prevents, or reduces the frequency, rate, or extent of leukocyte activation. (Gene Ontology, GO_0002695)

Genes (22):
BPI, CD200, CD300A, CD300LF, CD33, CD84, CLEC12A, FAM76B, FCGR2B, FN1, GPER1, GRN, HAVCR2, IL31RA, LILRB4, LRFN5, MILR1, NR1H3, PTPN11, PTPN6, SRC, ZC3H12A

Link: http://amigo.geneontology.org/amigo/term/GO:0002695
